Gene list: MP_ABNORMAL_CIRCULATING_INSULIN_LEVEL
Species: Mus musculus
Database: MSigDB 2026.2.Mm, Mammalian Phenotype Ontology
Description: any anomaly in the blood concentration of the polypeptide hormone, secreted by beta cells of the pancreas, that promotes glucose utilization, protein synthesis, and the formation and storage of neutral lipids
Exact source: MP:0001560

Members (485):
2010003K11Rik a Abcg2 Abhd11 Abhd15 Abhd6 Acacb Acad12 Actb Adamts15 Adcy3 Adcy9 Adcyap1 Adcyap1r1 Adgrb1 Adig Adipoq Adipor1 Adipor2 Adra1b Adra2a Agpat2 Agtr2 Agtrap Ahsg
Aida Akap5 Akr1b7 Akt2 Alg2 Alkbh7 Alms1 Alx3 Angptl6 Ank2 Ankhd1 Ankrd10 Ankrd26 Anxa1 Apoa2 Appl1 Aqp7 Arfgef3 Arid3a Arnt2 Arrdc3 Asf1a Atf4 Atxn2 Azin2
Bad Bag3 Baiap2l1 Bbs4 Bcar3 Bcat2 Bdnf Bmal1 Bnip3 Brd2 Brs3 Bscl2 C1qtnf1 C1qtnf5 C1qtnf9 C3 C5ar2 Cacna1b Cacna1c Cacna1d Cacna1f Cartpt Casp4 Cav1 Cavin1
Cbl Ccar2 Ccdc80 Ccl2 Ccpg1 Cd248 Cd38 Cdk4 Cdkal1 Ceacam2 Cebpa Cebpb Celf4 Cers6 Ces1g Ces2a Chd7 Chrm3 Clic5 Cnot6l Cnr1 Cog3 Col1a1 Col5a3 Cpe
Cpt1c Crbn Creb3 Crebbp Crtc1 Crtc2 Crtc3 Csf2 Ctf1 Cxcl14 Cxcr1 Cyb5r4 Cyp11b1 Cyp19a1 Dbh Dcaf11 Dcx Dhtkd1 Dnajb9 Dnajc3 Dnajc5g Dok1 Dpp4 Draxin Dusp3
E2f1 Eepd1 Ehmt2 Eif2ak3 Eif2d Eif2s1 Elk1 Elovl6 Enho Ercc1 Exosc8 Fabp1 Fabp2 Fabp4 Fam3b Farsa Fbf1 Ffar1 Ffar2 Ffar3 Ffar4 Fgf21 Fgf23 Foxa1 Foxk2
Foxo1 Foxo6 Fstl3 Fto G0s2 Gal Gast Gatm Gcg Gcgr Gck Gckr Ghr Ghrhr Ghrl Gip Gipr Glis3 Glo1 Glp1r Glt8d2 Gm26330 Gnao1 Gnas Gng7
Gpam Gpbar1 Gpd2 Gpr101 Gpr119 Gpr142 Gpr26 Gpr27 Gpr39 Gpr45 Gpr61 Gpr68 Gpr82 Gprc6a Gsk3b Gt(ROSA)26Sor Gucy2c Gys2 Hadh Hadha Hdc Helz2 Herc1 Hif1an Hint2
Hmga1 Hmgn3 Hnf1a Hnf1b Hrh1 Hrh3 Hsd11b1 Htr2c Iapp Ide Igf1 Igf2bp2 Igfbp3 Il10 Il1r1 Ildr2 Inpp5k Inppl1 Ins2 Insl5 Insm2 Insr Ip6k1 Ipo7 Irs1
Irs2 Itprid2 Jmjd7 Jmjd8 Kbtbd2 Kcna3 Kcnb1 Kcnh6 Kcnj11 Kdm3a Khk Kl Klb Kmt2b Kmt2e Larp4b Lclat1 Lcmt1 Lcn2 Lcorl Ldlr Lep Lepr Lgals12 Lipa
Lipe Lmna Lmod3 Lpin1 Lrig3 Lrp5 Mafa Manf Mapk13 Mapk8 Mark2 Mark3 Mark4 Mbd5 Mc3r Mc4r Mchr1 Men1 Mgam Mgat4a Mgll Mir184 Mlxipl Mogat2 Mpc2
Mrap2 Mss51 Mstn mt-Tl1 Nacad Ncoa2 Ncoa3 Ncor2 Ndufb9 Neil1 Nfe2l1 Ninj2 Nmu Nnat Nos3 Npbwr1 Npffr2 Npy1r Npy2r Npy5r Npy6r Nr1h4 Nr2c2 Ntrk2 Nucks1
Nudcd3 Oca2 Oma1 Onecut1 Oprm1 Or12d17 Or4m1 Osmr Otp Otud3 P2ry14 Palb2 Pask Pcbd1 Pcsk1 Pcsk2 Pde10a Pde3b Pdia6 Pdk4 Pdpk1 Pdx1 Pdzd2 Pepd Pfkm
Pgr Phox2a Phpt1 Pias2 Pik3c2a Pik3c2b Pik3c2g Pik3ca Pik3r1 Pik3r2 Pip4k2b Pitpna Pla2g1b Plaat3 Plet1 Plin1 Pnlip Pnpla2 Pnpla7 Pold3 Pomc Ppa1 Ppara Pparg Ppargc1a
Ppp1r3c Ppp2r2a Ppy Prdx3 Prdx5 Prkaa2 Prkab1 Prkab2 Prkag2 Prkar2b Prkd1 Prlh Prlhr Prox1 Prxl2a Psg27 Ptgs2 Ptpn1 Ptpn11 Pttg1 Pvr Pyy Rab15 Rabl2 Ralgapa1
Rapgef3 Rasgrf1 Rbm4 Rbmx Reep1 Rims2 Rln3 Rps6 Rps6ka3 Rps6kb1 Samd1 Samd4 Scd1 Scg3 Scg5 Sdc3 Sec61a1 Sec61b Selenbp1 Serp1 Sertad2 Sfxn3 Sgms1 Sgpp2 Sh2b2
Sidt2 Sik1 Sik2 Sik3 Sim1 Sirt1 Sirt3 Sirt6 Slc13a5 Slc17a9 Slc19a2 Slc25a13 Slc25a4 Slc27a5 Slc2a2 Slc2a4 Slc2a8 Slc30a8 Slc38a3 Slc39a8 Slc5a1 Slc5a10 Slc5a2 Slc6a19 Slc9b2
Slurp1 Snap25 Socs2 Sorbs1 Sox4 Sphkap Spp1 Spryd3 Sra1 Sri Sst Sstr5 Steap4 Stim1 Stoml2 Stx4a Tbc1d1 Tbc1d4 Tbl1xr1 Tcf20 Tcf7l2 Tcirg1 Terf2ip Tgfb1 Tgm2
Thra Tlr2 Tlr4 Tlr5 Tmem163 Tmem263 Tnf Tnfaip3 Tnks Tnni3k Trappc10 Trappc9 Trarg1 Trh Trim37 Trp53inp1 Trpc4ap Tsc22d3 Tub Txndc5 Txnip Tyk2 Ucn3 Usp1 Vgf
Wdfy2 Wdr13 Wdr37 Wdtc1 Wfs1 Wrn Xaf1 Zbtb20 Zeb1 Zmym2
